Kinase: CDC7 (cell division cycle 7)
Species: Homo sapiens
Database: KEA3, GTEx.coexp library
Content: genes co-expressed with the kinase across GTEx samples

Co-expressed genes (300):
ZIC2, SFI1, FBXO43, C9orf40, LRRC37B, SMG9, TPX2, EME1, SASS6, ENO2, LETM2, FOXM1, MIS18A, SRRM3, KCTD2, FAM153CP, GABRA6, METTL6, DDHD1, USP42, TDP1, XRCC2, KCND2, KPNA2, PISD,
TMEM145, KCNK9, KIAA0586, PLK1, MTF2, MAPKBP1, TOP2A, CENPU, ZIC4, ZNF653, ZWILCH, CCDC175, HMMR, CEP78, PRC1, SRRM4, LMNB2, PTTG1, CCNF, C20orf204, GPR137C, GRIPAP1, XKR7, SCAND3, PCDHA9,
POC1A, POLQ, BUB1B, CDC45, SIDT1, ABCG4, ADAM22, PTK2B, CHTF18, CACNA1B, TROAP, WDR97, SH3GL2, BUB1, SPATS2, KIAA1586, TMPO-AS1, GABRD, SPDL1, TONSL, PHTF1, USP1, CDC6, ZGRF1, PAXIP1,
FANCG, WDR54, IGDCC3, ZNF709, VPS53, DOT1L, C16orf86, FAM153A, TIPIN, PCBP3, ZNF738, FAM216A, MPHOSPH9, ZIC5, DDX39A, FANCI, FUS, STXBP5L, KIF2A, TYMS, CNPY1, CDCA2, GLMN, SCN2A, HSPA14,
RASGRP1, ZNF382, CAMK4, STRADA, UBASH3B, TRIM17, RAN, SBNO1, IGLON5, GRID2, CEP250, GTSE1, CEP76, CNTRL, HNRNPA2B1, CDC20, RAPGEF6, GTF2F1, RAD54L, OBI1, KHSRP, TCERG1, UBE2N, CDH18, MTBP,
KNTC1, MTFR2, TLCD3B, TDRKH, LINC02125, CDC25C, NEK2, HAUS6, SUV39H2, ADNP-AS1, CDYL2, MAD2L1, ATAD5, FAM135B, BRIP1, CDCA3, DIAPH3, ORC1, CKAP2, CDCA8, EDRF1, DEPDC1B, TMEM277P, KCNC1, FANCA,
CKS2, GINS2, ZFYVE28, C1orf146, SMG7, SLC1A6, TRIM11, CDC25A, MIR9-3HG, CNOT9, ADGRF3, CIP2A, DDX25, SRSF12, HYLS1, SKA1, HPRT1, KIF2C, SAMD10, MND1, TTK, CELSR3, SUGP2, PPFIA4, BARHL2,
TAF5, CABLES2, FAM153B, KIF18A, GMPS, DNAJC9, CSTF3, PPIP5K1, RAB3IP, TEDC2, SHISA8, CCNE1, OPRM1, NUP62, MCM4, EWSR1, CEP295, CENPH, DTL, STRC, VRK1, PBK, GFY, SGO2, ZBTB32,
DIRAS2, NCAPH, RECQL4, IQCC, PSIP1, CSNK1G2, DBF4, MTCL1, ZIC3, SLC9A5, TRIM37, LMNB1-DT, ABCB9, HELLS, TIAM1, CRTAM, CCT2, TOPBP1, TRIP13, CCDC18, RAD51AP1, SLC25A41, ZWINT, RACGAP1, MAP3K9,
CDCA5, CCDC138, STRBP, PLK4, PKMYT1, FANCD2, SUPT16H, TRAF3, TDRD6, RFWD3, THOP1, RUBCN, SMARCB1, EZH2, SLF1, NUP42, PAX6, JPT1, CLSPN, RUMY1, MADD, POLB, CCNB2, NUF2, EIF4E,
STIL, MYT1L-AS1, SLX4, ATXN2L, TTYH3, RAD51, ZNF821, TPTE2, INTS2, DNMT1, KNL1, MSH2, CA10, NCAPG, G2E3, TBC1D31, POLE, AUNIP, SPAG5, UBE2S, WDHD1, ZNF318, DBF4B, CEP72, ITPRIPL1,
MYBL2, KIF15, SSX2IP, CATSPER2, UTP18, RANBP1, FEN1, HJURP, ZNF681, UNC80, RFC4, EXOSC9, GINS1, FIRRM, HASPIN, RAE1, ORC6, EN2, SNAPC4, S100PBP, NSD2, SRPK2, TBPL1, SEMA7A, ASF1B
